# absent femur

Organism: Mus musculus
Source: Mouse Genome Informatics, Mammalian Phenotype annotations of single-gene genotypes

missing the long bone of the thigh

Genes whose perturbation gives this phenotype (1):
- Dh (dominant hemimelia): Dh/Dh<+> PMID:14444358

Identifier: MP:0004349
Parent terms: is a abnormal femur morphology
